Dendritic cell, Tonsil
Homo sapiens, CellMarker 2.0

Cell Ontology: CL:0000451
Papers: Maturing Human CD127+ CCR7+ PDL1+ Dendritic Cells Express AIRE in the Absence of Tissue Restricted Antigens. Frontiers in immunology 2019 (PMID 30692988) | Characterization of human FDCs reveals regulation of T cells and antigen presentation to B cells. The Journal of experimental medicine 2021 (PMID 34424268)
Tissue: Tonsil
Condition: normal

Marker genes (9):
- CD1C (CD1c molecule): experiment (PMID 30692988)
- CD4 (CD4 molecule): experiment (PMID 30692988)
- CR1 (complement C3b/C4b receptor 1 (Knops blood group)): review (PMID 34424268)
- VCAM1 (vascular cell adhesion molecule 1): review (PMID 34424268)
- THBD (thrombomodulin): reported as BDCA3; experiment (PMID 30692988)
- CXCL13 (C-X-C motif chemokine ligand 13): review (PMID 34424268)
- DPP4 (dipeptidyl peptidase 4): reported as CD26; experiment (PMID 30692988)
- MFGE8 (milk fat globule EGF and factor V/VIII domain containing): review (PMID 34424268)
- CR2 (complement C3d receptor 2): review (PMID 34424268)
